Transcription factor: GLIS2 (GLIS family zinc finger 2)
Species: Homo sapiens
Database: ChEA3 tissue library, osteoblast
Content: genes co-expressed with the factor in samples of this tissue

Co-expressed genes (300):
CSAD, MAN2A2, RP11-949J7.8, CYP2D6, COL8A2, RP11-295K3.1, SLC23A3, TREX2, FBXL7, RP4-800G7.2, ITGBL1, ZNF302, COLQ, RANBP9, ZNF10, DCAF8, ZNF577, SLC12A1, AC138969.4, TTLL3, RBP5, SEC31B, PHLDB1, IFITM10, CD27,
TIMP2, PAN2, USP25, SKI, HGSNAT, ADAMTS10, SLC9A5, PJVK, FYRD1, AHSA2P, POGZ, SLC25A27, PPIEL, PLEKHG4, RP11-96C23.11, ZFYVE21, ADAMTS13, KIF28P, FHIP1B, SAXO4, LTB4R, HSF4, BMS1P3, FYCO1, SUPT7L,
RAPH1, IFFO1, RBM5, SAMD9L, KLHDC9, ABCC5, GTF2I, NEK9, RP11-33O4.2, PARP6, SFSWAP, CRYGS, RBM6, INTS3, NXF1, SLC27A3, CCNL2, MASP2, ABCA2, NEO1, ZNF83, DENND6B, SRSF11, MTMR11, ZNF664,
CELF6, UBE2G2, PRMT2, ITIH4, LRRC56, MDGA1, OGT, CMKLR1, RCBTB2, OVGP1, IGFBP5, RBMS1, CAMK1D, LHFPL6, GTF2IP1, ACAD11, CHRD, SLC5A9, ANKRD29, KRT16, MEGF9, TRABD2B, PALM, NFE2L2, AF011889.5,
RCAN2, ASIC3, RP13-104F24.1, SLC1A7, LTB4R2, SPIN3, TMEM8B, NFIX, RP11-419C5.2, SESTD1, TGM5, PTPN21, ADD3, TSSK4, UBAC2, TMEM175, LTBP3, KCND3, RNPC3, ZNF862, EZH1, PTPRM, MEGF6, OLFML1, LAMB2,
MFAP5, PODN, C6orf89, ACAP3, GOLGA6L5P, AHCYL2, RP11-927P21.5, TNS2, TCF7L2, CCPG1, ZNF251, ARL6IP5, HERC2P2, IFT80, NPR2, AUTS2, RGL4, CEP126, MYLIP, NT5C2, ABI2, CROT, SNX21, RP11-795F19.5, DCST2,
COPZ2, R3HDM2, RP5-966M1.6, ECM2, ZNF224, RABL2B, MBD6, TNXB, AMZ2P1, OGA, SUSD6, KIAA1671, DDX5, RP13-104F24.3, DAG1, RABL2A, FAM8A1, PDCD4, PRDX1P1, SIPA1L1, CNTNAP1, MID1, ZNF334, VPS36, DGKA,
ZMAT3, MKNK1, IQSEC1, MAN2C1, MARF1, HEG1, DGKD, FBXW2, PIGG, RASSF2, FNBP4, CTSD, FGF7, AHCYL1, BDH2, OR13E1P, RIMKLB, COL11A2, AMT, CCDC39, PEAK1, STX16, RBM33, ADCY6, KLF4,
LATS2, RALGPS1, SRRM2, SUN1, SLC44A2, AFG3L1P, MMP28, MDFIC, IDUA, PTPRA, ZC3H12B, ZNF135, CEACAM19, RTN3, ZNF655, HCN3, SLC30A1, APP, CRTC3, FBN1, TEAD1, CCDC191, SLC23A2, CACNA1C, ARVCF,
KLF2, ZNF662, BIVM, ZNF276, MATCAP1, PREPL, MR1, TOB1, SLC35A1, MMP25, LRRC75B, APBB3, C15orf62, FAM13B, IQCN, ARHGEF37, SGSM2, RP11-214K3.5, ZBED3, SH3YL1, CCR7, IZUMO4, TMEM50A, HSPG2, SLC38A2,
ZMAT1, RP11-793H13.10, RP11-49C9.2, CDC50B, CYBRD1, SGK2, ANKRD13B, CRIPAK, NUMBL, MZF1, CTD-2623N2.3, UBXN4, MBTPS1, RP4-669P10.19, TUBG2, LIMA1, RAET1E, OLFML2A, CCDC159, FAM20B, ST6GALNAC2, ABCA8, ZNF418, NPIPA1, PRSS30P,
TTC9, CDK5RAP3, MN1, CTSO, LDLRAD2, AC009120.3, PEBP4, SH3BP5, ZNF503, PNISR, RP11-295P9.13, PCMTD2, COL14A1, CDK3, MKX, ERCC6, FHDC1, PCDHB14, ARHGEF10, ANK2, RP11-1212A22.4, THEM5, CLSTN3, IGF1, EIF4G3
